Organism: Homo sapiens
Source: Harmonizome dataset GO Biological Process Annotations 2015
Set type: biological process

Genes (1066):
AARS2 AASS ABCA1 ABCA7 ACACA ACACB ACAD9 ACADL ACADS ACAT1 ACHE ACOT13 ACSL3 ACTN2 ACVRL1 ADAR ADD2 ADIPOQ ADRB2 ADRM1 ADSL AGO1 AGO2 AGO3 AGO4
AHCTF1 AHNAK AIF1 AKR1C1 ALAD ALDH5A1 ALDOA ALDOB ALDOC ALOX5AP AMFR ANG ANGPT1 ANGPT4 ANGPTL4 ANLN ANP32B ANXA2 ANXA6 AP2S1 APBA1 APC APCS APOA1 APOA2
APOA5 APOB APOC1 APOC3 APOE APOM AQP11 AQP4 AR ARG1 ARHGAP6 ARHGEF10 ARL2 ARL6 ASF1A ASF1B ASIC1 ASPM ATF1 ATG16L1 ATL1 ATL2 ATL3 ATP5IF1 ATP6V0A1
ATP6V0A2 ATP6V0A4 ATPAF1 ATPAF2 ATRX ATXN2 ATXN2L AURKA AURKB AURKC AXIN1 BAD BAG4 BAHD1 BAX BAZ2A BBS10 BBS12 BCL10 BCS1L BICD1 BID BIN1 BIN2 BIRC2
BIRC3 BIRC5 BIRC7 BIRC8 BLM BMS1 BRAF BRD2 BRIX1 BRK1 C1QBP C1QL2 C1QTNF1 C1QTNF2 C1QTNF3 C1QTNF6 C1QTNF7 CAB39 CABIN1 CADPS CADPS2 CALHM1 CALR CALY CAMK2D
CAMK2G CAND1 CAND2 CAPG CAPN3 CAPZA1 CAPZA2 CARD10 CASP8 CASQ1 CASQ2 CAT CATIP CAV1 CAV2 CBR4 CCDC39 CCDC40 CCDC88C CCL5 CCNB1 CCT2 CCT3 CCT6B CCT8
CD2AP CD2BP2 CD3E CD3G CD40 CD74 CDA CDAN1 CDC45 CDH1 CDK1 CDKN2A CELF1 CELF4 CENPA CENPC CENPE CENPF CENPH CENPI CENPK CENPL CENPM CENPN CENPO
CENPP CENPQ CENPT CENPU CENPV CENPW CEP57 CEP63 CHAF1A CHAF1B CHCHD5 CHD4 CHEK2 CHMP2A CHMP4A CHMP4B CHP1 CHRNA2 CHRNA3 CHRNB2 CHRNB3 CIRBP CLDN14 CLGN CLINT1
CLNS1A CLP1 CLPP CLU CNGB1 CNOT7 COA1 COA3 COBL COG4 COL16A1 COL1A1 COL1A2 COL6A1 COL6A2 COLEC12 COX10 COX11 COX14 COX15 COX18 COX19 CPAP CPSF6 CPSF7
CPT1A CREBBP CRNKL1 CRP CRTC1 CRTC2 CRTC3 CRYAB CRYZ CSNK1D CSNK2B CTCF CTH CTNNA1 CTNNB1 CTTN CUL3 CUTC CYBA CYLD DAB2 DACH1 DARS1 DAXX DBNL
DCTPP1 DCXR DDX1 DDX20 DDX23 DDX39B DDX3X DDX6 DECR1 DENR DGAT1 DGKD DGKH DHPS DHRS4 DIAPH1 DIAPH2 DICER1 DLG4 DLG5 DMD DMTN DNAAF1 DNAAF11 DNAAF19
DNAAF2 DNAAF3 DNAAF4 DNAAF5 DNAAF6 DNM1L DPAGT1 DPYS DPYSL3 DRC1 DTHD1 DYNC1H1 ECT2 EFL1 EGF EHD1 EHD3 EHD4 EID2 EIF2A EIF2AK3 EIF2D EIF3A EIF3B EIF3C
EIF3CL EIF3D EIF3E EIF3F EIF3G EIF3H EIF3I EIF3J EIF3K EIF3L EIF3M EIF6 ELOB ELP1 EPRS1 EPS15 ERAL1 EVL EXOC8 FADD FANCA FANCC FARP2 FAS FBP1
FBXO5 FCHO1 FCHO2 FECH FERMT2 FERMT3 FGA FGB FGF13 FGFRL1 FGG FIS1 FKBP1A FKBP4 FLNA FMOD FN1 GAS7 GCFC2 GCH1 GCHFR GEMIN2 GEMIN4 GEMIN5 GEMIN6
GEMIN7 GEMIN8 GFPT1 GJA1 GJA5 GJA8 GLRB GLS GLUL GMNN GNMT GOPC GPAA1 GPX3 GRB2 GRB7 GREM1 GRHPR GRIN1 GSN GTF2A2 GTF2H5 H1-0 H1-1 H1-10
H1-2 H1-3 H1-4 H1-5 H1-6 H1-8 H2AB1 H2AX H2BC1 H2BC11 H2BC12 H2BC13 H2BC14 H2BC15 H2BC17 H2BC18 H2BC21 H2BC26 H2BC3 H2BC5 H2BC9 H2BW1 H2BW2 H3-4 HACL1
HAO2 HAT1 HAUS1 HAUS2 HAUS3 HAUS4 HAUS5 HAUS6 HAUS7 HAUS8 HBB HBE1 HDAC3 HELLS HES1 HES5 HEY2 HFE HGSNAT HIP1 HIRA HJURP HLA-DMB HLA-DRA HLA-DRB1
HMGA1 HMGA2 HMGB2 HMGCL HMGCR HMOX1 HP1BP3 HPRT1 HRAS HSCB HSF4 HSP90AA1 HSPA4 HSPD1 IDE IGF1R IGHMBP2 IL1RAP IL2RB ILK IMPDH2 INO80 INSR IPO4 IRAK1
ITGB1BP1 ITGB3BP ITPR3 JAK2 JUP KAT6A KAT6B KCNA1 KCNA10 KCNA2 KCNA3 KCNA4 KCNA5 KCNA6 KCNA7 KCNAB2 KCNB1 KCNB2 KCNC1 KCNC2 KCNC3 KCNC4 KCND1 KCND2 KCND3
KCNF1 KCNG1 KCNG2 KCNG3 KCNG4 KCNH7 KCNJ10 KCNJ12 KCNJ2 KCNQ5 KCNRG KCNS1 KCNS2 KCNS3 KCNV1 KCNV2 KCTD1 KCTD10 KCTD11 KCTD12 KCTD13 KCTD14 KCTD15 KCTD16 KCTD17
KCTD18 KCTD19 KCTD2 KCTD20 KCTD21 KCTD3 KCTD4 KCTD5 KCTD6 KCTD7 KCTD8 KCTD9 KIF11 KIF13A KIF23 KIF2A KIF3B KIF4A KIF4B KIFAP3 KIFC1 KLHL12 KMT2A KNL1 KNTC1
KPNA3 LAMC1 LCN2 LGI1 LIMD1 LIMS1 LIN7A LLGL1 LNX1 LNX2 LONP1 LPXN LRP4 LSM14A LUC7L LUC7L2 LUC7L3 LZTS2 M1AP MACROH2A1 MACROH2A2 MAF1 MAGI1 MAGI2 MALT1
MAP10 MAP2K1 MAP7D3 MAP9 MAPK8IP2 MATN1 MAX MBD2 MBNL1 MCM2 MCTS1 MCU MDM2 MDM4 MDN1 ME1 MED24 MED31 MFF MGST1 MICALL2 MICU1 MID1IP1 MIF MIS12
MIS18A MIS18BP1 MITF MKKS MLC1 MLH1 MLKL MNAT1 MPV17L2 MSRB1 MSRB2 MT-CO3 MTERF4 MTMR2 MTSS1 MUC20 MYBL2 MYBPC3 MYH11 MZB1 NAA60 NACC1 NACC2 NAIP NAP1L1
NAP1L2 NAP1L3 NAP1L4 NAP1L5 NAPG NASP NAXE NBR1 NCBP1 NCBP2 NCK1 NCK2 NCKAP1L NCOR1 NDC1 NDUFAF1 NDUFAF3 NDUFAF4 NDUFAF5 NDUFAF6 NDUFAF7 NDUFS4 NDUFS5 NDUFS7 NDUFS8
NEFL NEK2 NEK6 NEK7 NFS1 NHERF1 NHERF2 NIFK NIP7 NLGN1 NLRC4 NLRP3 NLRP5 NOC2L NOCT NOD1 NOD2 NOL3 NPM1 NPM2 NRG1 NRG3 NSG1 NSG2 NSUN4
NUBPL NUDT21 NUFIP1 NUP107 NUP153 NUP205 NUP93 NUP98 NUPR1 OAT OCLN ODAD1 ODAD2 OFD1 OGFOD1 OIP5 OLFM1 OLFM4 OOEP OTC OTX2 OXA1L P2RX1 P2RX2 P2RX3
P2RX4 P2RX6 P2RX7 PADI4 PAF1 PALS2 PANX1 PANX2 PANX3 PARD3 PARD6B PATL1 PCBD1 PCBD2 PDCL PDE4D PDE4DIP PDGFC PDSS1 PDSS2 PEX11B PEX14 PFDN6 PFKL PFKM
PHAX PIAS1 PICALM PIH1D1 PIK3C2A PILRB PKD2L1 PLAGL2 PLN PML PNPT1 POGZ POLQ POLR1E POLR2D POMP PPARGC1A PPAT PPID PPIH PPP2CA PPP2R1A PPP5C PREB PREX1
PRF1 PRKAA1 PRKAB1 PRKAG1 PRKCZ PRLR PRMT5 PRMT7 PRND PRNP PRPF19 PRPF3 PRPF31 PRPF6 PRPF8 PSIP1 PSMD10 PSMD11 PSMD5 PSMD9 PSMG1 PSMG2 PTBP2 PTK2 PTK2B
PUM2 PXN QPRT RAB11A RAB1A RAC1 RACGAP1 RAD51 RAD52 RAF1 RAMAC RANBP9 RAP1GDS1 RBBP4 RBBP7 RBM5 RBMX RBMXL1 RC3H1 RCC1 REPS2 RHOA RIC3 RIMS1 RIPK1
RIPK3 RPA1 RPA2 RPA3 RPF1 RPF2 RPL38 RPS14 RPS15 RPS17 RPS19 RPS6 RPSA RRM1 RRM2 RRP7A RSF1 RUVBL1 RXRA RXRG RYR3 S100A10 SAMHD1 SAR1B SART1
SART3 SBDS SBF2 SCAF11 SCARA5 SCO1 SCO2 SCUBE1 SCUBE3 SDHAF1 SEC13 SEC16A SEC16B SEC23A SEC24A SEC24B SEC24C SEC24D SEC31A SEPTIN11 SEPTIN7 SEPTIN9 SET SETSIP SETX
SF1 SF3A1 SF3A2 SF3A3 SF3B3 SFSWAP SFTPC SH3BGR SH3GLB1 SH3PXD2B SHANK1 SHARPIN SHKBP1 SHMT1 SHMT2 SHPRH SHQ1 SIRT2 SKAP2 SKI SLC1A1 SLC22A1 SLC22A6 SLC25A33 SLC2A1
SLC34A1 SLC6A1 SLC6A4 SLC7A6 SLC7A7 SLC7A9 SLC9A1 SLU7 SMAD1 SMAD2 SMAD3 SMAD4 SMARCA5 SMARCAD1 SMNDC1 SMYD3 SNAP23 SNAP25 SNAP29 SNAP47 SNAP91 SNRNP200 SNRPB SNRPC SNRPD1
SNRPD2 SNRPD3 SNRPE SNRPF SNRPG SNUPN SNX2 SNX9 SOAT1 SOAT2 SOD2 SOX12 SOX9 SPAG1 SPAG9 SPAST SPICE1 SPMAP2 SPMIP6 SPP2 SPTBN5 SQSTM1 SRC SRP54 SRPK2
SRR SRSF1 SRSF10 SRSF12 SRSF5 SRSF6 SRSF9 SSBP3 ST13 STARD9 STK11 STOM STOML2 STRA13 STRAP STX2 STX4 STXBP3 SURF1 SYNJ1 SYT1 TAF1 TAF10 TAF1B TAF7
TAF7L TAFAZZIN TAPBP TARBP2 TBC1D20 TBCA TCAP TCF4 TCIRG1 TCP1 TEK TEKT2 TESPA1 TFAM TFAP4 TGFB1 TGFBR3 TGM2 TGM3 TGS1 THG1L TICRR TIMM21 TK1 TMED10
TMED2 TMEM33 TMEM70 TNFAIP1 TNFAIP3 TNFRSF1A TNFRSF9 TNFSF11 TNKS TNRC18 TOR1A TOR1B TOR2A TP53 TP63 TP73 TPPP TPR TRADD TRAF1 TRAF2 TRAF6 TRIM21 TRIM22 TRIM27
TRIM28 TRIM34 TRIM4 TRIM6 TRIM72 TRMT61B TRPM8 TRPV4 TRPV5 TSC1 TSC2 TSPAN4 TSPY2 TSPY4 TSPY8 TSPYL1 TSPYL2 TSPYL4 TSPYL5 TSPYL6 TSR1 TTC17 TTC19 TTN TUBA1A
TUBA1B TUBA1C TUBA3E TUBA4A TUBAL3 TUBB TUBB1 TUBB2A TUBB2B TUBB3 TUBB4A TUBB4B TUBB6 TUBB8 TUBD1 TUBE1 TUBGCP2 TUBGCP4 TWNK TXNL4A TXNL4B TYSND1 UBE2C UBE2S UBN1
UNC13B UPK1A UQCC1 UQCC2 USP16 USP39 USP4 UVRAG UXS1 VAMP1 VAMP2 VAMP3 VAMP4 VAMP7 VAMP8 VASP VCP VCX VIL1 VMA21 VWA2 VWF WAS WASF1 WASF3
WASL WDCP WDR77 WIPF1 WIZ WNT3A XIAP YTHDC1 YWHAB ZBTB1 ZFYVE9 ZMYND10 ZNF148 ZNHIT6 ZRSR2 ZW10

Gene set: macromolecular complex assembly
The aggregation, arrangement and bonding together of a set of macromolecules to form a complex. (Gene Ontology, GO_0065003)
Link: http://amigo.geneontology.org/amigo/term/GO:0065003
